Organism: Homo sapiens
Source: Rat Genome Database disease ontology annotations
Evidence codes: IAGP association of genotype and phenotype

Genes annotated directly (2):
- JAK1 (Janus kinase 1): IAGP from ClinVar PMID:20868368; IAGP from ClinVar PMID:27993330
- RANBP2 (RAN binding protein 2): IAGP PMID:12661011

Disease: inflammatory myofibroblastic tumor
A mesenchymal cell neoplasm that has material basis in myofibroblastic cells admixed with inflammatory cells.
Identifier: DOID:0050905
Synonyms: myofibroblastic tumor
Parent terms: is a mesenchymal cell neoplasm
